Organism: Homo sapiens
Source: Harmonizome dataset GO Biological Process Annotations
Set type: biological process
Association: gene-biological process associations from curated gene annotations
Measurement: association by literature curation

Genes (11):
- NCOA3 (nuclear receptor coactivator 3)
- CYP27B1 (cytochrome P450 family 27 subfamily B member 1)
- PRKCH (protein kinase C eta)
- NOTCH1 (notch receptor 1)
- ALOX15B (arachidonate 15-lipoxygenase type B)
- VDR (vitamin D receptor)
- TRIM16 (tripartite motif containing 16)
- IL20 (interleukin 20)
- MED1 (mediator complex subunit 1)
- MACROH2A2 (macroH2A.2 histone)
- MACROH2A1 (macroH2A.1 histone)

Set: positive regulation of keratinocyte differentiation
Any process that activates or increases the frequency, rate or extent of keratinocyte differentiation. (Gene Ontology, GO_0045618)
Link: http://amigo.geneontology.org/amigo/term/GO:0045618
